Organism: Homo sapiens
Source: Probes & Drugs

Targets (10):
- ALDH1A1 (aldehyde dehydrogenase 1 family member A1): biochemical pActivity 5.35
- CYP1A2 (cytochrome P450 family 1 subfamily A member 2): biochemical pActivity 4.65
- CYP2C19 (cytochrome P450 family 2 subfamily C member 19): biochemical pActivity 6.15
- CYP2C9 (cytochrome P450 family 2 subfamily C member 9): biochemical pActivity 5.3
- CYP3A4 (cytochrome P450 family 3 subfamily A member 4): biochemical pActivity 5.1
- FTL (ferritin light chain): biochemical pActivity 4.3
- GAA (alpha glucosidase): biochemical pActivity 4.4
- HPGD (15-hydroxyprostaglandin dehydrogenase): biochemical pActivity 4.9
- PHKA2 (phosphorylase kinase regulatory subunit alpha 2): biochemical pActivity 4.9
- RORC (RAR related orphan receptor C): biochemical pActivity 5.6

Compound: PD228148
